autosomal recessive distal spinal muscular atrophy 2
Homo sapiens, GenCC gene-disease validity submissions

Identifier: MONDO:0011585

Genes (1):
- SIGMAR1 (sigma receptor chaperone 1): strong (autosomal recessive, Labcorp Genetics (formerly Invitae)) PMID:2329048 PMID:16669912; supportive (autosomal recessive, Orphanet) PMID:26078401
